Organism: Homo sapiens
Source: DisGeNET, all sources
Class: Neoplastic Process

Score below 0.1, mostly text-mined (7):
- FGFR3 (fibroblast growth factor receptor 3)
- CD44 (CD44 molecule (IN blood group))
- ETS1 (ETS proto-oncogene 1, transcription factor)
- GATA4 (GATA binding protein 4)
- PGF (placental growth factor)
- SPARC (secreted protein acidic and cysteine rich)
- VEGFA (vascular endothelial growth factor A)

Disease: Bladder cancer recurrent
UMLS: C0278827
